hsa-miR-1180-3p
Homo sapiens, Harmonizome dataset MiRTarBase microRNA Targets

Link: http://mirtarbase.mbc.nctu.edu.tw/php/detail.php?mirtid=MIRT035908
Set type: microRNA
Association: target gene-microRNA associations from low-throughput or high-throughput microRNA targeting studies
Measurement: association by data aggregation

Genes (48):
- ACTG1 (actin gamma 1)
- ATIC (5-aminoimidazole-4-carboxamide ribonucleotide formyltransferase/IMP cyclohydrolase)
- BAMBI (BMP and activin membrane bound inhibitor)
- BAZ2A (bromodomain adjacent to zinc finger domain 2A)
- C6orf62 (chromosome 6 open reading frame 62)
- COP1 (COP1 E3 ubiquitin ligase)
- CSK (C-terminal Src kinase)
- DHX8 (DEAH-box helicase 8)
- EZR (ezrin)
- FUT7 (fucosyltransferase 7)
- GPI (glucose-6-phosphate isomerase)
- GRHPR (glyoxylate and hydroxypyruvate reductase)
- H1-4 (H1.4 linker histone, cluster member)
- H2BC12 (H2B clustered histone 12)
- H2BC18 (H2B clustered histone 18)
- HPS4 (HPS4 biogenesis of lysosomal organelles complex 3 subunit 2)
- KHSRP (KH-type splicing regulatory protein)
- KLC4 (kinesin light chain 4)
- MAZ (MYC associated zinc finger protein)
- MCM6 (minichromosome maintenance complex component 6)
- MKNK2 (MAPK interacting serine/threonine kinase 2)
- MT-ND5 (mitochondrially encoded NADH dehydrogenase 5)
- PCBP1 (poly(rC) binding protein 1)
- POLR2I (RNA polymerase II subunit I)
- PRRC2A (proline rich coiled-coil 2A)
- PSMD1 (proteasome 26S subunit, non-ATPase 1)
- RACK1 (receptor for activated C kinase 1)
- RPL19 (ribosomal protein L19)
- RPL27A (ribosomal protein L27a)
- RPL35 (ribosomal protein L35)
- RPL4 (ribosomal protein L4)
- RPLP1 (ribosomal protein lateral stalk subunit P1)
- SRSF4 (serine and arginine rich splicing factor 4)
- STIP1 (stress induced phosphoprotein 1)
- SYNRG (synergin gamma)
- TAF3 (TATA-box binding protein associated factor 3)
- TBX1 (T-box transcription factor 1)
- THOC2 (THO complex subunit 2)
- TPR (translocated promoter region, nuclear basket protein)
- TRAP1 (TNF receptor associated protein 1)
- TSPAN9 (tetraspanin 9)
- TUBB (tubulin beta class I)
- USP5 (ubiquitin specific peptidase 5)
- USP9X (ubiquitin specific peptidase 9 X-linked)
- VPS35L (VPS35 endosomal protein sorting factor like)
- ZBED11 (zinc finger BED-type containing 11)
- ZCCHC14 (zinc finger CCHC-type containing 14)
- ZMIZ1 (zinc finger MIZ-type containing 1)
